CD14+ monocyte-derived macrophage, Anogenital tract
Homo sapiens, CellMarker 2.0

Papers: Human Dendritic Cell Subsets, Ontogeny, and Impact on HIV Infection. Frontiers in immunology 2019 (PMID 31156637)
Tissue: Anogenital tract
Condition: normal

Marker genes (4):
- CD209 (CD209 molecule): reported as DC-SIGN; review (PMID 31156637)
- HLA-DR: review (PMID 31156637)
- CD14 (CD14 molecule): review (PMID 31156637)
- ITGAX (integrin subunit alpha X): review (PMID 31156637)
